nuclear matrix
Homo sapiens, Harmonizome dataset COMPARTMENTS Text-mining Protein Localization Evidence Scores

The dense fibrillar network lying on the inner side of the nuclear membrane. (Gene Ontology, GO_0016363)

Set type: cellular component
Association: protein-cellular component associations from automated text-mining of biomedical literature
Measurement: association by text-mining

Genes (310):
MARS1, SATB1, MATR3, HNRNPU, FBXO17, NUMA1, SARS1, SAFB, SATB2, RNASE1, HNRNPC, ZNF384, HNRNPDL, AKAP8, NPM1, BANP, CIZ1, ARID3A, PML, TNP2, SRSF2, RUNX2, SAFB2, YY1, ZNF74,
LMNA, TP53, SERPINB6, AR, PRIM1, PRM2, CENPF, CUX1, LMNB2, PARP1, HOXA2, NONO, ZNF239, ZNF233, ESR1, WDR43, PHB1, LMNB1, NUCLEOLIN, RUNX1, ZMPSTE24, UTP15, PHACTR3, FBLL1, AKAP8L,
WDR46, MORC4, TOP2B, TOP1, PRM1, IFNA7, PPIL1, CTCF, ZNF638, MAGEF1, ENC1, PIAS1, NDN, HNRNPM, SCAF8, RUNX1T1, EMD, FASTKD4, PCNA, BGLAP, HDAC1, BCKDHB, CSN1S1, MYB, UTP4,
DCAF13, NR3C1, HNRNPA2B1, TSC22D4, NOL10, DDX5, FOS, LGALS4, CALML5, DNASE1, ARID3C, SP100, PIK3C2B, CD8A, ATM, COIL, PRKDC, DHFR, DGKA, EIF6, STK4, WIZ, PRP4K, REXO4, SNRNP70,
TLK1, NPRL3, IFNA10, OSGIN2, INSL4, MAP4K5, MKI67, DYRK4, FGFR1, MORC3, NSMCE3, DYRK1A, HNRNPK, HSPA4, THOC1, PRKD3, TSC22D1, UNC50, CD74, TBP, MSX2, RNASEL, ZNF222, RB1, ADAD1,
PLCB1, TSNAX, HP, MEN1, VDR, ADH1A, C1D, RARA, TOP3A, HPR, TLE5, ACTG1, CENPB, SRRM2, CASP6, RNASEH2A, POLR2C, MAEA, TRIM27, HMG20B, SMPD2, MYC, CALM3, CALM2, CALM1,
PRPF19, TRDMT1, LHX3, XRCC6, PGR, ARFGEF1, NUFIP1, STARD7, MCM2, FRG2B, FRG2, TBL3, CDK2, MYL4, EBNA1BP2, NHLH2, GNA13, CCND3, LIG4, HNRNPF, SNW1, PNMA1, MARK2, EIF1, RBL2,
CDKN1A, RAD21, ACTB, ZNF692, PRPF8, H4C12, H4C4, H4C3, H4C5, H4C6, H4C1, H4C2, H4C11, H4C15, H4C8, H4C14, H4C9, H4C16, H4C13, ARID3B, ISG20, PMS1, CDK10, PLK4, SF3B4,
RAD51, BCR, ARSI, NAT8, DYRK3, SPTBN4, SMC1A, HBB, SRPK1, CCNA1, HNRNPA1, CEP83, SAP30L, RTCB, CEBPD, DNTT, MMP7, PDLIM2, LTK, ZNF350, RPF2, TLE2, APBB1, PIAS3, PIAS4,
ZBTB16, SRRM1, WRN, MIR93, CDK4, TPR, CREBBP, RAI1, HTN3, LHX6, ATXN3, SUMO3, UTP18, KLK3, BRD2, GTF2F1, TXLNG, PPL, HDAC2, XPC, MAGED1, PARP4, NMS, SERPINA4, SPRR2A,
SURF6, MAP2, KRT18, SUMO2, NUP54, ZNF274, TSN, IFNB1, ADGRG2, LBR, ZBTB17, XPO6, HNRNPUL1, HOXB2, HDAC9, HBG2, CTCFL, ATXN1, LPAR4, KAZN, DPF2, P4HB, IL5, ATXN7, XRCC4,
FRG1, GFI1, TLX3, H2AC20, H2AC19, H2AC18, DES, KLHL2, BIRC5, XPA, IER3, SRSF4, MED1, PRG1, UBTF, RMI2, H2AX, SP140, MARCO, BRCA2, CALR, INS, TEP1, IMMT, NUBPL,
SPEN, CENPW, FFAR2, MAGEA1, MBD1, HBE1, SPTA1, RUNX3, BMP2, KIF4A
